Organism: Homo sapiens
Source: Harmonizome dataset GO Cellular Component Annotations 2015
Set type: cellular component

Genes (7):
WDR19, TTC21B, TULP3, WDR35, IFT140, IFT122, IFT43

Set: intraciliary transport particle a
The smaller subcomplex of the intraciliary transport particle; characterized complexes have molecular weights of 710-760 kDa. (Gene Ontology, GO_0030991)
Link: http://amigo.geneontology.org/amigo/term/GO:0030991
